# response to sodium arsenite

Organism: Gallus gallus
Source: Gene Ontology annotations
Aspect: biological process
Evidence codes: IMP mutant phenotype

Any process that results in a change in state or activity of a cell or an organism (in terms of movement, secretion, enzyme production, gene expression, etc.) as a result of a sodium arsenite stimulus.

Genes annotated directly (1):
- HSF2 (heat shock transcription factor 2): involved in, IMP PMID:21813737

Further genes annotated to more specific terms (4):
A0A8V0XAB0, HSF1, MAPK13, ZC3H12A

Identifier: GO:1903935
Parent terms: is a response to arsenic-containing substance; is a response to salt
Child terms with annotated genes: cellular response to sodium arsenite (4)
